Organism: Homo sapiens
Source: miEAA, GO Annotations indirect mature

microRNAs (18):
- hsa-let-7b-5p
- hsa-miR-1207-5p
- hsa-miR-1286
- hsa-miR-1468-5p
- hsa-miR-183-3p
- hsa-miR-186-5p
- hsa-miR-34a-5p
- hsa-miR-3688-5p
- hsa-miR-4452
- hsa-miR-4474-3p
- hsa-miR-4736
- hsa-miR-4763-3p
- hsa-miR-6861-3p
- hsa-miR-7108-5p
- hsa-miR-7150
- hsa-miR-8081
- hsa-miR-889-3p
- hsa-miR-891a-3p

microRNA set: glucuronate catabolic process to xylulose 5-phosphate (GO:0019640)
